Organism: Homo sapiens
Source: Gene Ontology annotations
Aspect: biological process
Evidence codes: IDA direct assay; ISS sequence or structural similarity

Genes annotated directly (7):
- CSKMT (citrate synthase lysine methyltransferase): involved in, IDA PMID:28391595
- EHMT1 (euchromatic histone lysine methyltransferase 1): involved in, ISS
- KMT5A (lysine methyltransferase 5A): involved in, IDA PMID:17707234
- METTL18 (methyltransferase 18, RPL3 N3(tau)-histidine): involved in, IDA PMID:33693809
- SETD6 (SET domain containing 6, protein lysine methyltransferase): involved in, IDA PMID:21131967; IDA PMID:21515635; IDA PMID:30189201
- SETD7 (SET domain containing 7, histone lysine methyltransferase): involved in, IDA PMID:17108971
- SMYD2 (SET and MYND domain containing 2): involved in, IDA PMID:17108971; IDA PMID:20870719

GO term: peptidyl-lysine monomethylation
The methylation of peptidyl-lysine to form peptidyl-N6-methyl-L-lysine.
Identifier: GO:0018026
Parent terms: is a peptidyl-lysine methylation
